increased body temperature
Mus musculus, Mouse Genome Informatics, Mammalian Phenotype annotations of single-gene genotypes

greater than the level of heat natural to a living being

Identifier: MP:0005533
Parent terms: is a abnormal body temperature
Child terms with annotated genes: increased core body temperature (13)

Genes whose perturbation gives this phenotype (31):
- Abcg1 (ATP binding cassette subfamily G member 1): Abcg1<tm1Asch>/Abcg1<tm1Asch> PMID:17194745
- Alg10 (ALG10 alpha-1,2-glucosyltransferase): Alg10b<tm1(KOMP)Vlcg>/Alg10b<+>
- Bscl2 (BSCL2 lipid droplet biogenesis associated, seipin): Bscl2<tm1.2Gliu>/Bscl2<tm1.2Gliu> PMID:21551454
- Camkk2 (calcium/calmodulin-dependent protein kinase kinase 2, beta): Camkk2<tm1.1Arm>/Camkk2<tm1.1Arm> PMID:18460329
- Cbl (Cbl proto-oncogene): Cbl<tm1Ddlb>/Cbl<tm1Ddlb> PMID:15520865
- Ccdc7a (coiled-coil domain containing 7A): Ccdc7a<Tg(Prnp-Sirt1)10Imai>/? PMID:20668205
- Cidec (cell death-inducing DFFA-like effector c): Cidec<tm1Pli>/Cidec<tm1Pli> PMID:18682832
- Crtc3 (CREB regulated transcription coactivator 3): Crtc3<tm1Mmy>/Crtc3<tm1Mmy> PMID:21164481
- Gpd2 (glycerol phosphate dehydrogenase 2, mitochondrial): Gpd2<tm1Tka>/Gpd2<tm1Tka> PMID:12960027
- Gpr82 (G protein-coupled receptor 82): Gpr82<tm1Shbg>/Gpr82<tm1Shbg> PMID:22216272; Gpr82<tm1Shbg>/Y PMID:22216272
- Hadh (hydroxyacyl-Coenzyme A dehydrogenase): Hadh<Gt(RRM279)Byg>/Hadh<Gt(RRM279)Byg> PMID:21990309
- Il6 (interleukin 6): Il6<tm1Kopf>/Il6<tm1Kopf> PMID:15581736
- Lgmn (legumain): Lgmn<tm1Ihn>/Lgmn<tm1Ihn> PMID:19106291
- Mchr1 (melanin-concentrating hormone receptor 1): Mchr1<tm1Lex>/Mchr1<tm1Lex> PMID:15988472
- Mgll (monoglyceride lipase): Mgll<Gt(OST113734)Lex>/Mgll<Gt(OST113734)Lex> PMID:20729846
- Mogat2 (monoacylglycerol O-acyltransferase 2): Mogat2<tm1Far>/Mogat2<tm1Far> PMID:19287392
- Nr1d1 (nuclear receptor subfamily 1, group D, member 1): Nr1d1<tm1Ven>/Nr1d1<tm1Ven> PMID:24162845
- Ntsr1 (neurotensin receptor 1): Ntsr1<tm1Fer>/Ntsr1<tm1Fer> PMID:12384239
- Pitx3 (paired-like homeodomain transcription factor 3): Pitx3<eyl>/Pitx3<eyl> PMID:20033184
- Plin3 (perilipin 3): Plin3<tm1.1Jbki>/Plin3<tm1.1Jbki> PMID:29440067
- Pparg (peroxisome proliferator activated receptor gamma): Pparg<tm1Tka>/Pparg<+> PMID:10549291
- Prkar2b (protein kinase, cAMP dependent regulatory, type II beta): Prkar2b<tm1Gsm>/Prkar2b<tm1Gsm> PMID:8757131
- Rimoc1 (RAB7A interacting MON1-CCZ1 complex subunit 1): Rimoc1<tm1b(EUCOMM)Wtsi>/Rimoc1<tm1b(EUCOMM)Wtsi>
- Serpine1 (serine (or cysteine) peptidase inhibitor, clade E, member 1): Serpine1<tm1Mlg>/Serpine1<tm1Mlg> PMID:14747283
- Slc27a5 (solute carrier family 27 (fatty acid transporter), member 5): Slc27a5<tm1Asta>/Slc27a5<tm1Asta> PMID:16618417
- Tchp (trichoplein, keratin filament binding): Tchp<tm1Inag>/Tchp<tm1Inag> PMID:33691104
- Tgfb1 (transforming growth factor, beta 1): Tgfb1<tm1Mki>/Tgfb1<tm1Mki> PMID:23503843
- Thra (thyroid hormone receptor alpha): Thra<tm2Ven>/Thra<tm2Ven> PMID:11731613; Thra<tm2Ven>/Thra<+> PMID:11731613
- Timp3 (tissue inhibitor of metalloproteinase 3): Timp3<tm1Osya>/Timp3<tm1Osya> PMID:24736588
- Tnks (tankyrase, TRF1-interacting ankyrin-related ADP-ribose polymerase): Tnks<Gt(RRC239)Byg>/Tnks<Gt(RRC239)Byg> PMID:19651815
- Ucp1 (uncoupling protein 1 (mitochondrial, proton carrier)): Ucp1<tm1Kz>/Ucp1<tm1Kz> PMID:12569166

Further genes annotated to more specific terms (12):
Bcat2 Agrp Ptpn1 Acot13 Sertad2 Ryr1 Taar1 Appl1 Lnpep Adipoq Sik3 Tph2
